Ac-Asp-Glu binding
Gallus gallus, Gene Ontology annotations

Binding to Ac-Asp-Glu.

Identifier: GO:1904492
Parent terms: is a anion binding; is a oligopeptide binding
Aspect: molecular function
Evidence codes: IEA electronic annotation

Genes annotated directly (1):
- FOLH1 (folate hydrolase 1): enables, IEA
